GOMF_DNA_BINDING_TRANSCRIPTION_FACTOR_ACTIVITY
Mus musculus, MSigDB 2026.2.Mm, GO molecular function

DNA-binding transcription factor activity

Exact source: GO:0003700

Members (1216):
2010315B03Rik, 2610008E11Rik, 4930522L14Rik, 5730507C01Rik, A430033K04Rik, Abhd2, Adnp, Aebp1, Aff1, Aff3, Ahdc1, Ahr, Ahrr, Alx1, Alx3, Alx4, Ar, Arap1, Arid3c, Arnt, Arnt2, Arx, Ascl1, Ascl2, Ascl3,
Ascl4, Ascl5, Atf1, Atf2, Atf3, Atf4, Atf5, Atf6, Atf6b, Atf7, Atmin, Atoh1, Atoh7, Atoh8, AU041133, B020011L13Rik, Bach1, Bach2, Barhl1, Barhl2, Barx1, Barx2, Batf, Batf2, Batf3,
Bbx, BC024063, Bcl11a, Bcl11b, Bcl6, Bcl6b, Bhlha15, Bhlha9, Bhlhe22, Bhlhe23, Bhlhe40, Bhlhe41, Bmal1, Bmal2, Bmyc, Bnc1, Bsx, Carf, Casz1, Cc2d1a, Cc2d1b, Cdc5l, Cdc5lrt8, Cdc5lrt9, Cdkn2a,
Cdx1, Cdx2, Cdx4, Cebpa, Cebpb, Cebpd, Cebpe, Cebpg, Ciao1, Cic, Clock, Cramp1, Creb1, Creb3, Creb3l1, Creb3l2, Creb3l3, Creb3l4, Creb5, Crebl2, Crebrf, Crebzf, Crem, Crx, Crxos,
Csprs, Csrnp1, Csrnp2, Csrnp3, Ctcf, Ctcfl, Cux1, Cux2, Dach1, Dach2, Dbp, Dbx1, Dbx2, Ddit3, Ddn, Deaf1, Dlx1, Dlx2, Dlx3, Dlx4, Dlx5, Dlx6, Dmbx1, Dmrt1, Dmrt2,
Dmrt3, Dmrta1, Dmrta2, Dmrtb1, Dmtf1, Drgx, Duxf3, Duxf4, E2f1, E2f2, E2f3, E2f4, E2f5, E2f6, E2f7, E2f8, E4f1, Ebf1, Ebf2, Ebf3, Ebf4, Ecsit, Egr1, Egr2, Egr3,
Egr4, Ehf, Elf1, Elf2, Elf3, Elf4, Elf5, Elk1, Elk3, Elk4, Emx1, Emx2, En1, En2, Eno1, Eomes, Epas1, Erf, Erfl, Erg, Esr1, Esr2, Esrra, Esrrb, Esrrg,
Esx1, Ets1, Ets2, Etv1, Etv2, Etv3, Etv3l, Etv4, Etv5, Etv6, Evx1, Evx2, Fam170a, Ferd3l, Fev, Fezf1, Fezf2, Figla, Fli1, Fos, Fosb, Fosl1, Fosl2, Foxa1, Foxa2,
Foxa3, Foxb1, Foxb2, Foxc1, Foxc2, Foxd1, Foxd2, Foxd3, Foxd4, Foxe1, Foxe3, Foxf1, Foxf2, Foxg1, Foxh1, Foxi1, Foxi2, Foxi3, Foxj1, Foxj2, Foxj3, Foxk1, Foxk2, Foxl1, Foxl2,
Foxl3, Foxm1, Foxn1, Foxn2, Foxn3, Foxn4, Foxo1, Foxo3, Foxo4, Foxo6, Foxp1, Foxp2, Foxp3, Foxp4, Foxq1, Foxr1, Foxr2, Foxs1, Gabpa, Gata1, Gata2, Gata3, Gata4, Gata5, Gata6,
Gatad2a, Gatad2b, Gbx1, Gbx2, Gcm1, Gcm2, Gfi1, Gfi1b, Gli1, Gli2, Gli3, Glis1, Glis2, Glis3, Gm10033, Gm10778, Gm12258, Gm14322, Gm14325, Gm14399, Gm14401, Gm14403, Gm14418, Gm14443, Gm14444,
Gm15446, Gm17655, Gm21411, Gm2381, Gm32687, Gm35315, Gm3604, Gm45871, Gm4924, Gm5141, Gm6871, Gm7072, Gm9376, Gmeb1, Gmeb2, Gpbp1, Gpbp1l1, Gper1, Grhl1, Grhl2, Grhl3, Gsc, Gsc2, Gsx1, Gsx2,
Gtf2i, Gtf2ird1, Gzf1, Hand1, Hand2, Hbp1, Hdac4, Hdac5, Hdgf, Hdx, Helt, Hes1, Hes2, Hes3, Hes5, Hes6, Hes7, Hesx1, Hey1, Hey2, Heyl, Hhex, Hic1, Hic2, Hif1a,
Hif3a, Hinfp, Hivep1, Hivep2, Hivep3, Hlf, Hlx, Hmx1, Hmx2, Hmx3, Hnf1a, Hnf1b, Hnf4a, Hnf4g, Homez, Hoxa1, Hoxa10, Hoxa11, Hoxa13, Hoxa2, Hoxa3, Hoxa4, Hoxa5, Hoxa6, Hoxa7,
Hoxa9, Hoxb1, Hoxb13, Hoxb2, Hoxb3, Hoxb4, Hoxb5, Hoxb6, Hoxb7, Hoxb8, Hoxb9, Hoxc10, Hoxc11, Hoxc12, Hoxc13, Hoxc4, Hoxc5, Hoxc6, Hoxc8, Hoxc9, Hoxd1, Hoxd10, Hoxd11, Hoxd12, Hoxd13,
Hoxd3, Hoxd4, Hoxd8, Hoxd9, Hsf1, Hsf2, Hsf3, Hsf4, Hsf5, Hsfy2, Ifrd1, Ikzf1, Ikzf2, Ikzf3, Ikzf4, Ikzf5, Insm1, Insm2, Irf1, Irf2, Irf3, Irf4, Irf5, Irf6, Irf7,
Irf8, Irf9, Irx1, Irx2, Irx3, Irx4, Irx5, Irx6, Isl1, Isl2, Isx, Jdp2, Jun, Junb, Jund, Kcnip3, Klf1, Klf10, Klf11, Klf12, Klf13, Klf14, Klf15, Klf16, Klf17,
Klf2, Klf3, Klf4, Klf5, Klf6, Klf7, Klf8, Klf9, Kmt2d, L3mbtl1, Lbx1, Lbx2, Lef1, Lhx1, Lhx2, Lhx3, Lhx4, Lhx5, Lhx6, Lhx8, Lhx9, Litaf, Lmx1a, Lmx1b, Lrrfip1,
Lyl1, Macc1, Maf, Mafa, Mafb, Maff, Mafg, Mafk, Max, Maz, Mecom, Mef2a, Mef2b, Mef2c, Mef2d, Meis1, Meis2, Meis3, Men1, Meox1, Meox2, Mesp1, Mesp2, Mga, Mitf,
Mixl1, Mkx, Mlx, Mlxip, Mlxipl, Mnt, Mnx1, Mrtfa, Mrtfb, Msc, Msgn1, Msx1, Msx2, Msx3, Mtf1, Mxd1, Mxd3, Mxd4, Mxi1, Myb, Mybl1, Mybl2, Myc, Mycl, Mycn,
Mycs, Myef2, Myf5, Myf6, Mynn, Myod1, Myog, Mypop, Myrf, Myrfl, Myt1, Myt1l, Mzf1, Nacc1, Nacc2, Nanog, Ncoa3, Neurod1, Neurod2, Neurod4, Neurod6, Neurog1, Neurog2, Neurog3, Nfat5,
Nfatc1, Nfatc2, Nfatc3, Nfatc4, Nfe2, Nfe2l1, Nfe2l2, Nfe2l3, Nfia, Nfib, Nfic, Nfil3, Nfilz, Nfix, Nfkb1, Nfkb2, Nfx1, Nfxl1, Nfya, Nfyb, Nfyc, Nhlh1, Nhlh2, Nkrf, Nkx1-1,
Nkx1-2, Nkx2-1, Nkx2-2, Nkx2-3, Nkx2-4, Nkx2-5, Nkx2-6, Nkx2-9, Nkx3-1, Nkx3-2, Nkx6-1, Nkx6-2, Nkx6-3, Nme2, Nobox, Noto, Npas1, Npas2, Npas3, Npas4, Nr1d1, Nr1d2, Nr1h2, Nr1h3, Nr1h4,
Nr1h5, Nr1i2, Nr1i3, Nr2c1, Nr2c2, Nr2e1, Nr2e3, Nr2f1, Nr2f2, Nr2f6, Nr3c1, Nr3c2, Nr4a1, Nr4a2, Nr4a3, Nr5a1, Nr5a2, Nr6a1, Nrf1, Nrl, Obox1, Obox2, Obox3, Obox5, Obox6,
Obox7, Obox8, Olig1, Olig2, Olig3, Onecut1, Onecut2, Onecut3, Or51e2, Osr1, Osr2, Otp, Otx1, Otx2, Ovol1, Ovol2, Ovol3, P2rx2, Paqr7, Paqr8, Patz1, Pax1, Pax2, Pax3, Pax4,
Pax5, Pax6, Pax7, Pax8, Pax9, Pbx1, Pbx2, Pbx3, Pbx4, Pcbp1, Pde3a, Pdx1, Peg3, Pgr, Phox2a, Phox2b, Pitx1, Pitx2, Pitx3, Pknox1, Pknox2, Plag1, Plagl1, Plagl2, Platr25,
Plscr1, Plscr1l1, Plscr2, Pogz, Pou1f1, Pou2f1, Pou2f2, Pou2f3, Pou3f1, Pou3f2, Pou3f3, Pou3f4, Pou4f1, Pou4f2, Pou4f3, Pou5f1, Pou5f2, Pou6f1, Pou6f2, Ppara, Ppard, Pparg, Prdm1, Prdm10, Prdm11,
Prdm12, Prdm14, Prdm16, Prdm2, Prdm4, Prdm5, Preb, Prop1, Prox1, Prox2, Prrx1, Prrx2, Ptf1a, Pura, Purb, Purg, Rara, Rarb, Rarg, Rax, Rbak, Rbpj, Rbpjl, Rel, Rela,
Relb, Repin1, Rest, Rex2, Rfx1, Rfx2, Rfx3, Rfx4, Rfx5, Rfx6, Rfx7, Rfx8, Rfxank, Rfxap, Rhox1, Rhox13, Rhox2b, Rhox2c, Rhox2d, Rhox2f, Rhox2g, Rhox2h, Rhox3c, Rhox3f, Rhox3h,
Rhox5, Rhox7a, Rhox7b, Rlf, Rora, Rorb, Rorc, Rpf2, Rps3, Rreb1, Runx1, Runx2, Runx3, Rxra, Rxrb, Rxrg, Sall1, Sall2, Sall3, Sall4, Samd11, Samd7, Satb1, Satb2, Scrt1,
Scrt2, Scx, Shox2, Sim1, Sim2, Six1, Six2, Six3, Six4, Six5, Six6, Ski, Skil, Skor1, Skor2, Smad1, Smad2, Smad3, Smad4, Smad5, Smad9, Snai1, Snai2, Snai3, Sohlh1,
Sohlh2, Sox1, Sox10, Sox11, Sox12, Sox13, Sox14, Sox15, Sox17, Sox18, Sox2, Sox21, Sox3, Sox30, Sox4, Sox5, Sox6, Sox7, Sox8, Sox9, Sp1, Sp100, Sp110, Sp140l1, Sp2,
Sp3, Sp4, Sp5, Sp6, Sp7, Sp8, Sp9, Spdef, Spen, Spi1, Spib, Spic, Spz1, Srebf1, Srebf2, Srf, Sry, Ss18l1, St18, Stat1, Stat2, Stat3, Stat4, Stat5a, Stat5b,
Stat6, T, Tal1, Tal2, Tbr1, Tbx1, Tbx10, Tbx15, Tbx18, Tbx19, Tbx2, Tbx20, Tbx21, Tbx22, Tbx3, Tbx4, Tbx5, Tbx6, Tcerg1, Tcf12, Tcf15, Tcf21, Tcf23, Tcf24, Tcf3,
Tcf4, Tcf7, Tcf7l1, Tcf7l2, Tcfl5, Tead1, Tead2, Tead3, Tead4, Tef, Tfap2a, Tfap2b, Tfap2c, Tfap2d, Tfap2e, Tfap4, Tfcp2, Tfcp2l1, Tfdp1, Tfdp2, Tfe3, Tfeb, Tfec, Tgif1, Tgif2,
Thap1, Thap11, Thra, Thrb, Tlx1, Tlx2, Tlx3, Tox4, Trp53, Trp63, Trp73, Trps1, Tshz1, Tshz2, Tshz3, Tstd1, Twist1, Twist2, Ubp1, Uncx, Usf1, Usf2, Usf3, Vax1, Vax2,
Vdr, Vezf1, Vsx1, Vsx2, Wiz, Wt1, Xbp1, Ylpm1, Yy1, Yy2, Zbed3, Zbed4, Zbed6, Zbtb1, Zbtb10, Zbtb11, Zbtb12, Zbtb14, Zbtb16, Zbtb17, Zbtb18, Zbtb2, Zbtb20, Zbtb21, Zbtb22,
Zbtb24, Zbtb25, Zbtb3, Zbtb32, Zbtb33, Zbtb34, Zbtb38, Zbtb4, Zbtb41, Zbtb42, Zbtb43, Zbtb45, Zbtb46, Zbtb47, Zbtb48, Zbtb49, Zbtb5, Zbtb6, Zbtb7a, Zbtb7b, Zbtb7c, Zbtb8a, Zbtb8b, Zbtb9, Zc3h4,
Zc3h6, Zc3h8, Zeb1, Zeb2, Zfat, Zfhx2, Zfhx3, Zfhx4, Zfp1, Zfp1004, Zfp1006, Zfp1007, Zfp1010, Zfp105, Zfp110, Zfp112, Zfp12, Zfp120, Zfp128, Zfp13, Zfp131, Zfp14, Zfp141, Zfp142, Zfp143,
Zfp146, Zfp148, Zfp160, Zfp169, Zfp174, Zfp182, Zfp184, Zfp2, Zfp202, Zfp212, Zfp213, Zfp217, Zfp219, Zfp236, Zfp239, Zfp24, Zfp260, Zfp263, Zfp266, Zfp273, Zfp275, Zfp276, Zfp28, Zfp280c, Zfp280d,
Zfp281, Zfp282, Zfp287, Zfp292, Zfp296, Zfp3, Zfp30, Zfp316, Zfp322a, Zfp329, Zfp334, Zfp335, Zfp341, Zfp345, Zfp352, Zfp354a, Zfp354b, Zfp354c, Zfp358, Zfp362, Zfp366, Zfp367, Zfp369, Zfp37, Zfp382,
Zfp383, Zfp384, Zfp386, Zfp39, Zfp395, Zfp407, Zfp408, Zfp41, Zfp410, Zfp418, Zfp42, Zfp423, Zfp426, Zfp433, Zfp438, Zfp442, Zfp451, Zfp46, Zfp462, Zfp472, Zfp493, Zfp507, Zfp512b, Zfp513, Zfp516,
Zfp518a, Zfp518b, Zfp521, Zfp523, Zfp524, Zfp534, Zfp536, Zfp54, Zfp551, Zfp558, Zfp563, Zfp568, Zfp57, Zfp575, Zfp579, Zfp58, Zfp580, Zfp582, Zfp583, Zfp59, Zfp597, Zfp599, Zfp607b, Zfp609, Zfp612,
Zfp616, Zfp626, Zfp628, Zfp637, Zfp639, Zfp64, Zfp641, Zfp644, Zfp646, Zfp647, Zfp648, Zfp652, Zfp654, Zfp655, Zfp664, Zfp667, Zfp668, Zfp672, Zfp683, Zfp688, Zfp689, Zfp69, Zfp691, Zfp692, Zfp697,
Zfp704, Zfp707, Zfp708, Zfp710, Zfp711, Zfp712, Zfp715, Zfp729a, Zfp738, Zfp74, Zfp740, Zfp746, Zfp747l1, Zfp750, Zfp758, Zfp764, Zfp764l1, Zfp768, Zfp773, Zfp775, Zfp784, Zfp787, Zfp800, Zfp809, Zfp81,
Zfp811, Zfp82, Zfp820, Zfp821, Zfp825, Zfp827, Zfp846, Zfp850, Zfp853, Zfp865, Zfp867, Zfp871, Zfp873, Zfp879, Zfp882, Zfp9, Zfp90, Zfp91, Zfp92, Zfp930, Zfp931, Zfp932, Zfp934, Zfp937, Zfp938,
Zfp942, Zfp944, Zfp946, Zfp949, Zfp950, Zfp951, Zfp952, Zfp955b, Zfp960, Zfp961, Zfp963, Zfp97, Zfp971, Zfp976, Zfp977, Zfp978, Zfp979, Zfp980, Zfp981, Zfp982, Zfp983, Zfp984, Zfp985, Zfp988, Zfp989,
Zfp990, Zfp992, Zfp993, Zfp994, Zfp995, Zfp998, Zfx, Zfy1, Zglp1, Zgpat, Zhx1, Zhx2, Zhx3, Zic1, Zic2, Zic3, Zic4, Zic5, Zik1, Zkscan1, Zkscan14, Zkscan16, Zkscan17, Zkscan2, Zkscan3,
Zkscan4, Zkscan5, Zkscan6, Zkscan7, Zscan10, Zscan12, Zscan2, Zscan20, Zscan21, Zscan26, Zscan4b, Zscan4c, Zscan4d, Zscan4e, Zscan4f, Zup1
